# FOSL2_ENCODE

Organism: Homo sapiens
Source: Enrichr library ENCODE and ChEA Consensus TFs from ChIP-X
Set type: target genes near binding peaks of a transcription factor in ChIP experiments

Genes (196):
MEIOB, GPX4, NFATC2, ISG20, GADD45A, LINC01011, TPM2, WASF2, LOXL4, TUBB3, ITGA2, ZNF219, IGFBP6, LINC00273, MICALL2, NR1D1, SHTN1, AZIN1, MIR4462, HDAC7, LINC00862, CCDC159, SCAF1, SBK3, TNFAIP3,
HEXB, RRAS, FAM184A, EPCAM, COQ8B, SERPINA3, DNAJC5B, MIR3148, NEU1, MATCAP2, BFSP1, NME1-NME2, CHI3L2, VEZF1, SLC25A45, MAP7D1, TRIB1, TOR1AIP2, MELTF, FOSL2, GNG5, LINC03042, EZR, DUSP14, S100A2,
SACK1G, TENT5B, KRT8, PSME4, KLHL41, CAP2, NOCT, VTRNA1-3, GPR39, SLC20A1, IL31RA, BCAR1, VTRNA1-2, MYH16, MIR4505, JAK2, CTNNA1, STX3, PXT1, TNFRSF12A, UPP1, PPP2R5B, ASB9, SHC4, CENATAC,
DSTN, ENO1, TMEM105, UBC, SCARNA27, EIF5, IQCN, RAB39B, SNORD139, DDIT3, LOC647323, IKBKG, BTBD19, ZNF227, MIR3926-1, YAP1, REPIN1, ZYX, KLF10, MIR4521, CYFIP1, BCL9L, S100A10, TMEM205, DPP9,
ANG, GTF3A, LMNA, NDUFS7, BCL3, ZKSCAN1, ABCA15P, ALOXE3, PARP4, MISP, ZMYND11, MIR4492, SERPINB8, ELF1, IFRD1, LOC440028, MIR4648, ENO1-AS1, KCTD20, RBM25, TMEM245, TAGLN2, TMEM184A, RNASE4, ERBB3,
AGBL5, TUBB6, DHX32, PSMD14, DYNLT4, KPNA7, EMP3, MPV17, KRT19, NUAK1, CCDC121, ANLN, RHOBTB2, LOC100287036, ANKRD1, ITPKC, EFNA1, F3, PRECSIT, RIN1, STAT6, TCEANC, TES, PKP3, MYL6B,
ZSCAN31, HSCB, MIR3926-2, SNORD83A, FLJ42351, RTN4, AHI1-DT, LINC00114, SGMS2, MAST2, CHEK2, MDC1, AHI1, LOC100505782, SH2D5, TUBA1C, STK40, GPN1, CTNNAL1, SHC3, VTRNA1-1, DAGLB, VAMP5, KRT80, NIBAN2,
FADD, SPATA12, CTTN, TGFBR2, SLC22A4, MIR663B, MNT, PHF19, PTPRH, POLR3E, THOC6, NME1, PAFAH1B2, KRT18, POGLUT3, HCG11, SLFN12, ERCC1, ZBTB7B, TRIM25, GBP2
